ZNF333 (zinc finger protein 333)
Homo sapiens, ChEA3 tissue library, adipose

Content: genes co-expressed with the factor in samples of this tissue

Co-expressed genes (300):
STK31, CDKL1, ZNF652, SLX4IP, CCR4, DCLRE1C, ZNF546, LANCL3, CACNA1A, GPATCH2, SYCP3, TRIM72, CTD-2062F14.2, CELF5, B3GAT2, ELAVL3, KCNJ3, RNASEH2B, PGBD4, RPGRIP1, CYCSP35, ZNF66, GBP1P1, SLC60A2P1, FGF8,
MIA2, PCDHB1, PPM1N, PPIAL4G, BCDIN3D, PPIL6, LRRC37A, MS4A10, CD3G, AC091493.1, DPP6, RP11-43P5.1, ZBTB20, MYO15A, ZNF527, CDC42SE1, EFR3B, SPATA17, RSRC1, CFAP157, ALG14, SLC25A48, SLC30A7, SPATA4, TIAL1,
C16orf54, BTBD9, FGF18, INTS6, RAD51C, ZNF280B, GPR35, RP4-569D19.5, CD47, MARVELD2, GPR85, RP11-38O23.4, ZNF70, VRK3, ZNF836, SDC3, ZNF284, PAK3, UBTFL9, MMACHC, FAM76A, MARVELD3, STRIP2, GDPGP1, CNKSR2,
GJD2, RBM41, ZNG1E, RPS3AP46, TTC39C, RP11-628J14.1, SHOX, KCNMB1, EMX2, ZNF578, SHISA2, PARD6B, AFMID, ERCC4, SLC26A4, PCNX2, HMGN1P14, MIR1915HG, RPS2P45, LLNLF-187D8.1, SLC15A1, PRRT2, ZNF268, SYT12, CPNE5,
KCNMB4, RP11-473P24.2, HNF1B, ZNF100, RP11-93O17.2, CELF4, KIAA1210, RIPPLY3, SULT1A1, WNT3, PIGX, GRM3, MYO3B, PCSK6, PCDHB9, SAMD12, SLITRK5, TIMM50, HACE1, ADNP, RP11-334E6.2, FAM234B, ADRB1, RAD52, SERAC1,
SCUBE1, SUZ12P1, SCYL3, MPZL3, RP11-354K4.1, GRIN2A, ZNF688, ZSWIM1, MYOG, U2AF1L4, TRIM38, SHROOM1, TOX4, MS4A2, ZNF414, DCUN1D3, DNMT3A, RP11-350G24.2, CDH7, HDAC9, SFI1, PRKN, KXD1, COA6, STAG2,
ICA1L, VDAC1P8, METTL2A, DPF3, KAT7, RP11-480O10.2, MIR9-1HG, MAFF, ACVR2B, SENP2, ZNF506, RIC3, NMD3, MTHFD2P1, FAM110D, RP11-217O12.1, SRSF6, CNR2, MIMS1, KBTBD7, AC000367.1, PIAS2, CCNI2, SLC41A2, BROX,
WDR36, PCDH17, ARHGAP44, TBC1D7, LRRC4C, ASB15, NHLRC2, HAUS5, KAT8, CNNM2, TNFRSF13C, RAD54L2, STX3, CTD-2369P2.10, PTGIR, HINFP, FBXO21, RP5-994D16.11, FMR1, ETFBKMT, NTNG1, PDGFA, CPEB1, SYT14, PDE11A,
ANK3, ANKS1B, EFCAB11, HEPACAM, PITX1, GPR157, TMEM144, TRIM59, CTSLP2, MEMO1, DR1, MOGAT3, ADH6, ZNF570, TNFSF13B, AC073055.2, GINS4, HSPA1B, KCNJ15, LRRC69, MIXL1, RP11-113I24.1, WDR31, CEP41, DNASE1,
SKIDA1, GABBR2, RND2, TBR1, CHST5, FANCD2, NUDT6, RUNX3, MON1B, NCAM1, PLEKHA3, CEBPZOS, NPFFR1, IFT88, RBM23, PXMP4, CD226, RGS9, PDZD7, ZNF286B, SRCIN1, PIGR, RAB12, MRPS23, NCALD,
ARL4A, RP11-484L7.1, AMER3, FAM110B, RP11-567O18.1, EFNA5, CENPUP2, TAS2R3, RPL6P2, CCNL2P1, AC140076.1, BRD7P1, AC005752.10, RP11-109N23.5, RP11-820K3.2, AC008686.1, PHF5AP1, CBX1P2, SRGAP2B, RP11-349G13.3, SMIM18, OR7E21P, SLC35G3, RP11-375N9.2, OTUD4P1,
YBX2P1, SEC63P2, OR7E55P, STK33P1, PRCP, MKI67P1, RP11-179A10.2, CH507-42P11.1, RP3-455H14.1, OR4F6, DNAJC19P1, OR7E148P, PRAMEF17, TBC1D3JP, OSBPL6, RP5-928E24.4, HMGN1P30, UBE2V1P9, RP4-673D20.6, RP11-159K7.1, RP11-525E9.1, MTRF1LP2, RP11-423E7.1, HTATSF1P1, KRTAP5-4
